Organism: Homo sapiens
Source: Harmonizome dataset HumanCyc Pathways
Set type: pathway
Association: protein-pathway associations from curated pathways
Measurement: association by literature curation

Genes (14):
CMPK2 CMPK1 NME5 NME3 NME4 NME1 DTYMK TK2 NME7 CDA TK1 DCK TYMS NME6

Gene set: superpathway of pyrimidine deoxyribonucleoside salvage
Link: http://humancyc.org/HUMAN/NEW-IMAGE?type=PATHWAY&object=PWY-7200
